HMG20B (high mobility group 20B)
Homo sapiens, ChEA3 tissue library, innate immunity

Content: genes co-expressed with the factor in samples of this tissue

Co-expressed genes (300):
MFSD12, DHRS11, G6PD, SPINT1, LSP1, ANXA11, LSR, TEKTIP1, GIPC3, PITPNM1, RHOF, RAPGEF3, ST14, GALNS, TSC22D4, SLC15A3, DPP9, TSPAN17, GAL, TRPV2, PPDPF, TMEM102, PDLIM4, GM2A, TMEM91,
SLAMF9, TLE5, CSTB, MIR1199, ITGAX, UNC13D, TMEM114, FAM89B, OXER1, AVPI1, HAAO, ITGA3, DOCK3, ACADS, FABP3, ZNF385A, H6PD, AFAP1L1, CDH23, ITPK1, CD52, HYAL3, COL8A2, ACTN1, MEP1A,
GUSB, ADCY3, CYSTM1, TBC1D8, SPOCD1, SLC49A3, MICAL1, TGM2, ACOT2, VAC14, PGAP6, RHBDF1, GPAT2, AC090498.1, TGFBR3L, DEXI, KCNA10, KANK3, PIP5K1C, MAP3K11, MAP4K2, HOMEZ, GPX4, LDHD, PEX14,
CHCHD10, MREG, CTC-435M10.3, PIEZO1, FLNA, IMPDH1, PCARE, PXN, PHLDA3, TTYH2, TMC6, GSTM4, MGAT4B, NAGPA, APOBR, ST6GALNAC6, SLC4A11, ZYX, AP2A1, LIMK1, PI4K2A, SSH3, MYL9, FBXW5, SLC48A1,
NACC1, CCL22, MAP3K6, EVL, INF2, KEL, ACOT7, ZDHHC18, C3orf18, OTUB2, LONP1, SLC29A3, HSD3B7, TRAF7, RAB43, PGP, TRPV1, CDC37, ASPHD1, ATP6AP1, CLPTM1, WDR1, KIAA2013, BCKDK, NMRK2,
ESRRA, MID2, CTNS, PIGZ, TPRN, GMIP, ITGAM, EPS8L1, CAMTA2, ALOX15B, GJA5, PPP1R16A, RNPEPL1, MYO1C, DGKZ, KCNK13, HSF1, RPS6KA1, HIC2, PPP1R14A, PNPLA6, CORO1B, FLII, RAMP1, ACTN4,
RABL6, CD276, ANKRD63, SMPD2, C8orf82, RHOBTB2, CHIT1, NPR1, SPINT2, LRFN4, SEMA7A, ILRUN, ATP6V0C, GUCD1, GUCA1A, FURIN, SPR, SLC27A3, SHB, KIAA0930, KLK4, HAGH, CPT2, TOR4A, AUH,
CSNK1G2, TM4SF19, WBP2, INTS1, MAPKAPK3, DUSP13B, OVOL1, LDLRAP1, KLK13, VWA5A, ALPK3, PRAG1, SACK1H, NATD1, LOC102723475, BBLN, KIF1C, ITGB1BP1, PACS1, TRAPPC12, NHSL3, CHFR, MGAT1, SCYL1, CC2D1A,
RP11-309L24.4, RP11-807H22.6, CAPN1, PLBD2, KRT79, LYPD3, APOC1, SHPK, CIRSR, KCP, ADAM15, ACSF2, ADCK2, CBR3, CDK18, SUFU, MPG, CISH, RTN4R, CCDC88B, PTGES2, COX5B, POLD1, LRP10, HDAC10,
NCLN, ITGAE, PICK1, RAPGEF1, ACAA2, MMP25, CEBPA, SMPD1, PWWP2B, LORICRIN, TAPBP, MATK, TMEM266, CCL17, MTX1, SNX33, ADAMTSL4, ACSS2, ABHD8, SLC9A7, WIPF1, PFKL, ATG9A, UBTD1, SLC25A25,
ZNF219, FKBP8, LCP1, SYNGR2, GPAT3, HSBP1L1, RSPH3, GAK, CLCN7, RNH1, CTDNEP1, TMEM63A, MRPL34, PPP1R7, TBC1D22A, TMEM164, CYP4Z1, FCMR, CLN3, CBR1, SHANK3, RSPO4, PCP2, ANO9, EML3,
NLRX1, MOGS, GALNT12, C1orf115, STXBP2, AGFG2, PRSS30P, SPN, SULT1C2, CD1B, MINK1, EMC3, LGALS9, KCTD17, TSKU, SLC26A11, USP2, LIPA, MVP, PDE6G, PELI3, GRK3, PC, YPEL4, DEF8
